GO term: glycine metabolic process
Species: Drosophila melanogaster
Database: Gene Ontology annotations
Description: The chemical reactions and pathways involving glycine, aminoethanoic acid.
Identifier: GO:0006544
Synonyms: glycine metabolism
Parent terms: is a proteinogenic amino acid metabolic process
Child terms with annotated genes: glycine biosynthetic process (5); glycine catabolic process (4)
Aspect: biological process
Evidence codes: IEA electronic annotation

Genes annotated directly (1):
- CG3999 (uncharacterized protein): involved in, IEA

Further genes annotated to more specific terms (8):
- CG10184 (uncharacterized protein)
- Shmt (Serine hydroxymethyl transferase)
- Tdh (L-threonine dehydrogenase)
- Agxt (Alanine-glyoxylate aminotransferase)
- Dld
- Gcat (Glycine C-acetyltransferase)
- ppl (pumpless)
- CG6415 (uncharacterized protein)
